ccnd1
Homo sapiens, Harmonizome dataset GeneRIF Biological Term Annotations

cyclin D1. The protein encoded by this gene belongs to the highly conserved cyclin family, whose members are characterized by a dramatic periodicity in protein abundance throughout the cell cycle. Cyclins function as regulators of CDK kinases. Different cyclins exhibit distinct expression and degradation patterns which contribute to the temporal coordination of each mitotic event. This cyclin forms a complex with and functions as a regulatory subunit of CDK4 or CDK6, whose activity is required for cell cycle G1/S transition. This protein has been shown to interact with tumor suppressor protein Rb and the expression of this gene is regulated positively by Rb. Mutations, amplification and overexpression of this gene, which alters cell cycle progression, are observed frequently in a variety of tumors and may contribute to tumorigenesis. [provided by RefSeq, Jul 2008] (NCBI Entrez Gene Database, 595)

Set type: biological term
Association: gene-biological term associations from literature-supported statements describing functions of genes
Measurement: association by literature curation

Genes (79):
AHR, BAX, BCL2, BRAF, CASP3, CASP8, CCND1, CCND2, CCND3, CDC25A, CDH1, CDK2, CDK4, CDK6, CDKN1A, CDKN1B, CREB1, CTNNB1, CTTN, DDHD2, DYRK1B, E2F1, E2F3, EMSY, ERBB2,
ERCC2, ESR1, ESR2, FGFR1, FGFR3, GSK3B, GSTM1, HEXIM1, IGF2, KDM4B, KHDRBS1, KRT7, LIN28A, MDM2, MET, MIR138-1, MIR155, MIR15A, MIR16-1, MIR193B, MIR19A, MIR33A, MIR34A, MIR383, MIR449B,
MIR490, MIR503, MKI67, MTOR, MYBL2, MYC, NIPBL, NRAS, NUCLEOLIN, PGR, POU5F1, PPFIA1, PRMT2, PTEN, RB1, RBBP4, RHOBTB2, SDC4, SOCS3, SOX2, SSB, TERT, TP53, VEGFA, VRK1,
XPC, XRCC1, YWHAB, ZNF703
